CDC34 (Saccharomyces cerevisiae): relations recorded in curated interaction databases

CDC34 interacts with CCR4 (BioGRID) [PMID 29158339]; CCT2 (IntAct) [PMID 19536198]; CCT6 (IntAct) [PMID 19536198]; CCT8 (IntAct) [PMID 19536198]; CDC6 (BioGRID) [PMID 10512865]; CLN2 (BioGRID) [PMID 7835341]; FAR1 (BioGRID) [PMID 11080155]; SKP1 (IntAct/BioGRID) [PMID 9346238, 9346239, 9499404, 16554755]; SSA1 (IntAct) [PMID 19536198]; SSA2 (IntAct) [PMID 19536198]; UBA1 (BioGRID) [PMID 12861024, 17114057, 22949505]; XRN1 (IntAct/BioGRID) [PMID 16554755].
CDC34 is in a complex with SKP1 (IntAct) [PMID 9346238, 9499404, 10213692, 11283612, 14681455, 14747994 and 13 more].